GO term: L-iditol 2-dehydrogenase (NAD+) activity
Species: Schizosaccharomyces pombe
Database: Gene Ontology annotations
Description: Catalysis of the reaction: L-iditol + NAD+ = L-sorbose + NADH + H+. Acts on a number of sugar alcohols, including (but not limited to) L-iditol, D-glucitol, D-xylitol, and D-galactitol.
Identifier: GO:0003939
Parent terms: is a alcohol dehydrogenase (NAD+) activity
Aspect: molecular function
Evidence codes: IBA biological aspect of ancestor; IEA electronic annotation; ISS sequence or structural similarity

Genes annotated directly (1):
- tms1 (hexitol dehydrogenase): enables, ISS; IBA; IEA
